joint dislocation
Mus musculus, Mouse Genome Informatics, Mammalian Phenotype annotations of single-gene genotypes

displacement of one or more bones of a joint from the normal position; common sites include the shoulder, patella, elbow, wrist, finger and hip; a partial dislocation is referred to as a subluxation

Identifier: MP:0030795
Synonyms: dislocated joint; dislocated joints; joint dislocations; joint luxation
Parent terms: is a abnormal joint morphology
Child terms with annotated genes: hip dislocation (3); elbow dislocation (1); atlanto-occipital joint dislocation (1); patellar dislocation (2)

Genes whose perturbation gives this phenotype (3):
- Gdf5 (growth differentiation factor 5): Gdf5<bp-J>/Gdf5<bp-J> PMID:10631182
- Tnf (tumor necrosis factor): Tnf<Bpsm1>/Tnf<+> PMID:26195802; Tnf<Bpsm1>/Tnf<Bpsm1> PMID:26195802
- Zap70 (zeta-chain (TCR) associated protein kinase): Zap70<m1Saka>/Zap70<m1Saka> PMID:14647385

Further genes annotated to more specific terms (7):
Zeb1 Tbx4 Col1a1 Idua Bmpr1b Ccn3 Fign
